Organism: Saccharomyces cerevisiae S288C
Source: Saccharomyces Genome Database phenotype annotations

Genes whose perturbation gives this phenotype (1):
- ARP4 (Arp4p): conditional, classical genetics, sirolimus (rapamycin) treated cells do not uniformly arrest in G1 like wt; 50% of cells arrest in G1 PMID:16672275

Phenotype: cell cycle progression in G1 phase: increased (sirolimus)
Parent terms: is a cell cycle progression in G1 phase: increased
